H2AFV
Homo sapiens, miEAA, miRTarBase mature

microRNAs (7):
hsa-miR-100-5p hsa-miR-136-5p hsa-miR-17-3p hsa-miR-18a-3p hsa-miR-299-5p hsa-miR-484 hsa-miR-615-3p
